Organism: Homo sapiens
Source: Gene Ontology annotations
Aspect: biological process
Evidence codes: IBA biological aspect of ancestor; IEA electronic annotation; IMP mutant phenotype; ISS sequence or structural similarity; NAS non-traceable author statement

Genes annotated directly (8):
- ACTL6B (actin like 6B): involved in, IMP PMID:31031012
- B4GALT5 (beta-1,4-galactosyltransferase 5): involved in, ISS; IEA
- B4GALT6 (beta-1,4-galactosyltransferase 6): involved in, ISS; IEA
- CLN5 (CLN5 lysosomal BMP synthase): involved in, NAS PMID:10992246
- KDM1A (lysine demethylase 1A): involved in, IMP PMID:25684206; ISS
- LGI4 (leucine rich repeat LGI family member 4): involved in, IBA
- SMIM45 (small integral membrane protein 45): involved in, IMP PMID:36593289
- SRRM4 (serine/arginine repetitive matrix 4): involved in, IBA

Further genes annotated to more specific terms (25):
- FARP2 (FERM, ARH/RhoGEF and pleckstrin domain protein 2)
- SCLT1 (sodium channel and clathrin linker 1)
- SPTBN4 (spectrin beta, non-erythrocytic 4)
- SCARF1 (scavenger receptor class F member 1)
- NRCAM (neuronal cell adhesion molecule)
- C3 (complement C3)
- CNTN2 (contactin 2)
- NDRG4 (NDRG family member 4)
- APP (amyloid beta precursor protein)
- EDNRA (endothelin receptor type A)
- PICK1 (protein interacting with PRKCA 1)
- EPHA8 (EPH receptor A8)
- AGRN (agrin)
- C1QA (complement C1q A chain)
- LRRC7 (leucine rich repeat containing 7)
- MTCH1 (mitochondrial carrier 1)
- DLG2 (discs large MAGUK scaffold protein 2)
- ADGRB3 (adhesion G protein-coupled receptor B3)
- KCNB1 (potassium voltage-gated channel subfamily B member 1)
- RND1 (Rho family GTPase 1)
- CNTNAP2 (contactin associated protein 2)
- CX3CL1 (C-X3-C motif chemokine ligand 1)
- ANKS1A (ankyrin repeat and sterile alpha motif domain containing 1A)
- KCNIP2 (potassium voltage-gated channel interacting protein 2)
- MYOC (myocilin)

GO term: neuron maturation
A developmental process, independent of morphogenetic (shape) change, that is required for a neuron to attain its fully functional state.
Identifier: GO:0042551
Parent terms: is a cell maturation; part of neuron development
Child terms with annotated genes: neuron remodeling (11); neuronal ion channel clustering (14)
